# MP_INCREASED_CIRCULATING_TRANSFERRIN_LEVEL

Organism: Mus musculus
Source: MSigDB 2026.2.Mm, Mammalian Phenotype Ontology

elevated concentration in the blood of a plasma protein that reversibly binds and transports iron and other metal ions through the blood to the liver, spleen and bone marrow

Members (12):
Abcb11, Bach2, Ccpg1, Col11a2, Cp, Cyp7a1, Gast, Idua, Pepd, Piezo1, Slc40a1, Tmprss6

Exact source: MP:0011893
